Organism: Mus musculus
Source: miEAA, NPInter precursor

microRNAs (2):
mmu-mir-214, mmu-mir-145a

microRNA set: NONMMUG033866
